# protein serine/threonine phosphatase activity (GO:0004722)

Organism: Caenorhabditis elegans
Source: WormEnrichr library GO Molecular Function 2018
Set type: genes annotated to a Gene Ontology molecular function

Genes (17):
- cdc-14 (Tyrosine-protein phosphatase cdc-14)
- cnep-1 (CTD nuclear envelope phosphatase 1 homolog)
- fcp-1 (RNA polymerase II subunit A C-terminal domain phosphatase)
- fem-2 (Protein phosphatase fem-2)
- gsp-2 (Serine/threonine-protein phosphatase PP1-beta)
- oga-1 (protein O-GlcNAcase)
- ogt-1 (UDP-N-acetylglucosamine--peptide N-acetylglucosaminyltransferase;protein O-GlcNAc transferase)
- paa-1 (putative serine/threonine-protein phosphatase PP2A regulatory subunit)
- pef-1 (Serine/threonine-protein phosphatase with EF-hands pef-1)
- ppfr-1 (Serine/threonine-protein phosphatase 4 regulatory subunit 1)
- pph-4.1 (Serine/threonine-protein phosphatase 4 catalytic subunit 1)
- pph-5 (Serine/threonine specific protein phosphatases domain-containing protein;Serine/threonine-protein phosphatase 5)
- pptr-1 (Serine/threonine-protein phosphatase 2A regulatory subunit pptr-1)
- scpl-1 (CTD small phosphatase-like protein 1)
- soc-2 (Leucine-rich repeat protein soc-2)
- ssup-72 (RNA polymerase II subunit A C-terminal domain phosphatase ssup-72)
- sur-6 (Serine/threonine-protein phosphatase 2A regulatory subunit sur-6)
